Organism: Homo sapiens
Source: Harmonizome dataset Pathway Commons Protein-Protein Interactions
Set type: interacting protein
Association: protein-protein associations from low-throughput or high-throughput protein-protein interaction data
Measurement: association by data aggregation

Genes (74):
ABCE1, AGO1, AGO2, ANGEL2, AP1M1, AP2A1, AP2M1, ARMCX5, CAPN2, CIAO2B, DARS2, DCP1A, DCP1B, DDX17, DDX6, EDC3, EDC4, EIF5A, ELAVL1, ELP1, ELP3, EXOSC2, EXOSC4, FANCD2, FBXO3,
GARS1, GFPT1, GFPT2, GGCX, GGT7, GLUD1, GTPBP2, HADHA, HADHB, HNRNPA1, IDE, INTS7, LSM1, LSM2, LSM3, LSM4, LSM5, LSM6, LSM7, MEX3D, MMS19, NAGK, PARN, PATL1, PDP1,
PFKM, PGM3, PHKB, PNRC2, POLA2, POLD3, PSMB1, QPCTL, SFXN2, SGF29, SLC25A10, SQSTM1, TARS1, TRIM21, TRMT2A, TRRAP, UBC, UPF1, UPF2, UPF3A, UPF3B, XRN2, ZC3HAV1, ZFP36

Gene list: DCP2
decapping mRNA 2. The protein encoded by this gene is a key component of an mRNA-decapping complex required for degradation of mRNAs, both in normal mRNA turnover, and in nonsense-mediated mRNA decay (NMD). It removes the 7-methyl guanine cap structure from mRNA, prior to its degradation from the 5' end. Alternatively spliced transcript variants encoding different isoforms have been noted for this gene.[provided by RefSeq, Jun 2011] (NCBI Entrez Gene Database, 167227)
Link: http://www.ncbi.nlm.nih.gov/gene/167227
